GO term: negative regulation of macrophage differentiation
Species: Danio rerio
Database: Gene Ontology annotations
Description: Any process that stops, prevents, or reduces the frequency, rate or extent of macrophage differentiation.
Identifier: GO:0045650
Synonyms: down regulation of macrophage differentiation; down-regulation of macrophage differentiation; downregulation of macrophage differentiation
Parent terms: is a negative regulation of myeloid leukocyte differentiation; is a regulation of macrophage differentiation
Regulates: negatively regulates macrophage differentiation
Aspect: biological process
Evidence codes: IMP mutant phenotype; ISS sequence or structural similarity

Genes annotated directly (3):
- irf2bp2b (interferon regulatory factor 2 binding protein 2b): involved in, IMP PMID:31123027
- qki2 (QKI, KH domain containing, RNA binding 2): involved in, ISS
- qkia (QKI, KH domain containing, RNA binding a): involved in, ISS
